Organism: Homo sapiens
Source: Enrichr library Jensen TISSUES
Set type: genes or proteins expressed in a tissue or cell type
Resource: http://tissues.jensenlab.org/

Genes (541):
A2M, LDHA, HSP90AB1, NDUFA9, ARL6IP5, NACA, MDH1, SLC25A5, MS4A6A, HBA1, RPL7A, PSMB1, PPIB, PLEK, TUT1, PSMA4, HSP90AA1, ZDHHC21, SERPINB1, ABCE1, ADAMTSL4-AS1, XRCC6, COX4I1, GSTK1, KRT19,
RPS13, CEACAM5, CSTB, RPS11, CTTN, CETN2, HIKESHI, ENO1, LAMC2, PSMD14, SSR1, GIMAP7, RAB3GAP2, NUP58, HNRNPK, BTF3, PNP, RPL32, TMSB10, RUSC1, DNAJC8, DUSP11, BAX, HCLS1, FGL2,
APP, SPINK5, SMCR8, RNF4, ITM2A, LDHB, WDR54, FTL, NDRG1, RPL13, RO60, RBM3, CCR7, TMBIM6, HSPA8, HGSNAT, SPRR1B, PTMA, PDIA6, LUM, MRPS18B, RPS27A, TMX2, CTNNBL1, PSMC5,
SPDYE3, KPNA2, ANXA1, RBM14, SEC13, MRPS7, LAPTM4A, TPT1, DAZAP2, CIAPIN1, COX7A2L, ATP6V0E1, PEA15, RPL10A, RBM8A, RNASE6, SNTN, PSAP, S100A7, MYOF, RGS5, JCHAIN, TTN, PSMD13, DPT,
BCAM, B2M, RPL7, UMPS, RPL36A, HIGD1A, ALDH9A1, ARHGDIB, RPS20, PMPCB, NONO, HBA2, VPS35, TPI1, NPC2, ACOT13, SMARCA5, STMN1, SRP9, S100A11, DDX39A, RTCB, GAPDH, STKLD1, GPNMB,
UBE2V1, PABPC1, RFPL4A, RPS3A, NEURL1, DDX24, RPS8, DGUOK, ARLN, SCP2, TSTD1, PPIA, SPRR3, RPS17, SLC35A4, RPL41, CAP1, FMOD, SDHD, UBB, SEPTIN7, IQGAP1, GNAI3, CCNL2, NOL10,
TMBIM4, ATP5F1C, CCT5, RBPJ, SERF2, PGK1, C9orf78, GNAS, PTPRK, RPL37, HDAC1, MATR3, C11orf58, CYP4B1, PSMC2, RPL8, RPL14, UBA52, GP6, SFPQ, RPL12, ATRN, HNRNPC, PA2G4, HLA-DMA,
DERL2, CALR, LY6G5B, GIMAP5, RPL4, MYL6, RPL28, HADHB, RIN2, PRKDC, EIF3M, CYB561A3, PDLIM1, SVEP1, SAR1B, RPS4X, MYL12B, ECH1, SAP30BP, PSMB7, SRGN, CTSS, KRT5, UFC1, SKP1,
PSMB5, NPIPB3, FARSB, TXNL4A, ANXA7, RPL23A, SPRR2E, UQCRC2, IK, PERP, PAK2, SAP18, CORO1C, BUB3, TCHH, LRFN4, ANXA6, HSPD1, LCP1, KYNU, H3-5, MARK2, EIF4A2, SF3A3, RPL26,
DOK7, SUMO2, DNAJA1, ACKR1, SMIM7, HLA-DMB, IFNGR1, EIF2S1, DDX17, NIPSNAP2, PSMA5, IFITM1, RPS6, SERINC3, HNRNPDL, SMIM14, DDX31, RPS27, FBXW7, PRDX3, DCN, RBIS, F11R, HNRNPA2B1, COL17A1,
TACC2, LTA4H, KRT4, GPR183, RGPD4, KRT14, ACTR10, PDHB, RNASE1, SPG11, RPL15, CALM2, RPL13A, HMGA1, MAPRE1, TUBG1, HAX1, RPS2, RPL29, RBM12, UBE2L3, EIF3E, DNAJB6, SELENOT, TMEM87A,
SPOP, EIF3D, C1QTNF9, SLC24A3, CD2, SNX2, LCN2, CAPZA2, SPCS2, HLA-DRB1, FDPS, ZNF24, BCAP31, ABLIM1, KRT17, DSP, VDAC3, KRT6C, FAM50A, RPL9, RPL21, CSTA, TM9SF2, HLA-E, ACTA2,
CPM, MUC4, HNRNPA1, SBF2, ZXDC, TTC1, CXCL13, RSU1, GSTA1, MPZL2, NPM1, TXN2, RPL31, ARL6IP1, TCF4, HMGN2, SPRR2D, GJB2, ANXA2, TMED10, C14orf119, HNRNPF, DDOST, PPIE, SKAP2,
MORF4L1, SUMO1, CNBP, KRT6A, RAC1, ATP6V1D, SLC40A1, CCNI2, SREBF2, P4HA1, HLA-B, CPVL, MORF4L2, GLOD4, GHITM, BPIFA1, CLIC1, ATP1B3, PI3, CHD2, PSME1, MMADHC, PTPRC, TSC22D2, SEPTIN2,
ATP6V1E1, MEF2C, S100A9, EIF3I, TM4SF1, FAM182B, VMP1, ATP5F1A, RPL5, SPTBN1, YME1L1, RPS25, RPLP2, CKAP2, CMTM6, KLK6, UBE2L6, UPK1B, XRCC5, KRT16, PSMB6, ALDH1A1, SELL, HLA-A, KLF6,
FXYD3, SELENBP1, RPS10, SRSF10, SLC44A4, ARMH4, MYL12A, RACK1, CD9, TXNIP, KIAA0586, CALU, ASAH1, PLK2, IST1, RBMX, RPL6, SPINK7, SRSF3, ZNG1A, H3-3B, EIF3L, MYO1C, FTH1, DYNLL1,
HDLBP, TMEM106C, CAMK2N1, SOD1, PFN1, PARK7, RPL35A, CES1, CUTA, MS4A1, RPL3, RPL10, TGFBI, RNF7, RPLP0, CD53, RPL19, ATP6V0D1, ANXA8L1, CNDP2, EIF4A1, RPL27A, TUBA1B, UBE3C, RPS3,
TGM3, PSME2, VTA1, ADIPOR1, HSP90B1, LYZ, S100A8, LTF, CCT8, SH3BGRL3, RPL36, RHOA, JKAMP, HLA-DPA1, GRK2, PRR13, PRDX1, COPS6, ZNF706, MMP9, RPLP1, GLUL, AKR1A1, CTNNA1, SERPINF1,
CCT3, SELENOF, CD164, THRAP3, TMSB4X, GPX2, PRCP, CCL20, HMGB1, CD59, RAN, CHN1, RPL37A, ARPC3, ACTB, RPL11, ATP6V1G1, SPRR2F, HLA-DRA, EEF1A1, PPT1, RPL30, HBB, RSL1D1, ARF4,
H2AZ1, SLPI, DSG3, ALDOA, RPS5, NUDT5, UBC, RPA2, SAT1, SRP14, RPL18A, RPSA, MAN1A2, ATP5PB, CAPZA1, MDH2, C3, FERRY3, PSMA1, CCL5, SLC25A6, RAB25, S100A16, ANXA5, CCL19,
SPRR2A, RPS19, EIF1, DDX5, RPL23, CD74, LAP3, IDH1, RPS7, ITGB1, PSMD11, IL20RB, SPRR1A, KRT6B, ACTG1, TUBA1A, RPL7L1, AQP3, PSMA2, TSPAN1, KRT13, RMND5A, ZFHX4, LITAF, IFI30,
ZNF410, HLA-DQA1, FBXO7, YPEL5, PKM, TRIM29, WARS1, TMCO1, STT3A, CTSK, CTSC, ELL3, OAT, GSTP1, ILF2, ZNF605

Gene set: Pharynx
